Motor Cortex-cluster-SST+ DNAJC14+ Layer 5-6 GABAergic Neuron
Homo sapiens, Enrichr library Azimuth 2023

Set type: marker genes of a cell type
Resource: https://azimuth.hubmapconsortium.org/

Genes (9):
- DNAJC14 (DnaJ heat shock protein family (Hsp40) member C14)
- FBN2 (fibrillin 2)
- GPR149 (G protein-coupled receptor 149)
- ITGA1 (integrin subunit alpha 1)
- LRRC4C (leucine rich repeat containing 4C)
- PLCE1 (phospholipase C epsilon 1)
- PTPRK (protein tyrosine phosphatase receptor type K)
- SST (somatostatin)
- TRPC5 (transient receptor potential cation channel subfamily C member 5)
